Organism: Homo sapiens
Source: miEAA, NPInter precursor

microRNAs (1):
hsa-mir-6807

microRNA set: ZFRP1
